Organism: Homo sapiens
Source: Probes & Drugs

Targets (8):
- PDE1A (phosphodiesterase 1A): biochemical pActivity 6.96
- PDE1B (phosphodiesterase 1B): biochemical pActivity 6.96
- PDE2A (phosphodiesterase 2A): biochemical pActivity 4.77
- PDE4A (phosphodiesterase 4A): biochemical pActivity 5.66
- PDE4B (phosphodiesterase 4B): biochemical pActivity 5.66
- PDE4C (phosphodiesterase 4C): biochemical pActivity 5.66
- PDE4D (phosphodiesterase 4D): biochemical pActivity 5.66
- PDE5A (phosphodiesterase 5A): biochemical pActivity 6.72

Compound: SCH-57726
